RPL7P32 (Homo sapiens): relations recorded in curated interaction databases

RPL7P32 interacts with CAND1 (BioGRID) [PMID 21145461]; COPS5 (BioGRID) [PMID 21145461]; COPS6 (BioGRID) [PMID 21145461]; CUL1 (BioGRID) [PMID 21145461]; CUL2 (BioGRID) [PMID 21145461]; CUL4B (BioGRID) [PMID 21145461]; CUL5 (BioGRID) [PMID 21145461]; DCUN1D1 (BioGRID) [PMID 21145461]; GRWD1 (BioGRID) [PMID 29991511]; HUWE1 (BioGRID) [PMID 25147182].